HMHB1 (Homo sapiens): relations recorded in MSigDB transcription factor motif sets

HMHB1 has its expression controlled by ETS1; ETS2; MYOD1; NHLH1; POU3F1; REPIN1; STAT6; TCF3.